GO term: regulation of homologous chromosome segregation
Species: Canis lupus familiaris
Database: Gene Ontology annotations
Description: Any process that modulates the rate, frequency, or extent of homologous chromosome segregation, the cell cycle process in which replicated homologous chromosomes are organized and then physically separated and apportioned to two sets during the first division of the meiotic cell cycle. Each replicated chromosome, composed of two sister chromatids, aligns at the cell equator, paired with its homologous partner; this pairing off, referred to as synapsis, permits genetic recombination. One homolog (both sister chromatids) of each morphologic type goes into each of the resulting chromosome sets.
Identifier: GO:0060629
Parent terms: is a regulation of chromosome segregation; is a regulation of reproductive process
Regulates: regulates homologous chromosome segregation
Aspect: biological process
Evidence codes: IEA electronic annotation; ISS sequence or structural similarity

Genes annotated directly (3):
- C9H9orf78 (chromosome 9 C9orf78 homolog): involved in, IEA
- HORMAD1 (HORMA domain containing 1): involved in, IEA; ISS
- IHO1 (interactor of HORMAD1 1): involved in, IEA
